dBET6
Homo sapiens, Probes & Drugs

Targets (5):
- CRBN (cereblon): biochemical pActivity 7.85
- BRD4 (bromodomain containing 4): degrader, inhibitor; biochemical pActivity 7.85; cellular pActivity 7.67
- TRIM33 (tripartite motif containing 33): biochemical pActivity 5.33
- TRIM24 (tripartite motif containing 24): biochemical pActivity 5.71
- DDB1 (damage specific DNA binding protein 1): biochemical pActivity 7.85
